Organism: Homo sapiens
Source: Enrichr library DSigDB
Set type: genes related to a drug: targets, kinase assay hits, perturbation signatures and literature links
Resource: http://tanlab.ucdenver.edu/DSigDB/DSigDBv1.0/

Genes (18):
- SMN1 (survival of motor neuron 1, telomeric)
- ESR1 (estrogen receptor 1)
- CYP3A4 (cytochrome P450 family 3 subfamily A member 4)
- RAB9A (RAB9A, member RAS oncogene family)
- ATAD5 (ATPase family AAA domain containing 5)
- NR1H4 (nuclear receptor subfamily 1 group H member 4)
- PPARG (peroxisome proliferator activated receptor gamma)
- SMN2 (survival of motor neuron 2, centromeric)
- MAOA (monoamine oxidase A)
- NFE2L2 (NFE2 like bZIP transcription factor 2)
- NR1I2 (nuclear receptor subfamily 1 group I member 2)
- BRCA1 (BRCA1 DNA repair associated)
- NR0B1 (nuclear receptor subfamily 0 group B member 1)
- NPC1 (NPC intracellular cholesterol transporter 1)
- AHR (aryl hydrocarbon receptor)
- ABCB1 (ATP binding cassette subfamily B member 1)
- MAOB (monoamine oxidase B)
- HPGD (15-hydroxyprostaglandin dehydrogenase)

Set: piperine TTD 00010245
